GO term: ripoptosome assembly
Species: Bos taurus
Database: Gene Ontology annotations
Description: The aggregation, arrangement and bonding together of a set of components to form a ripoptosome, a protein complex whose formation can induce an extrinsic apoptotic signaling pathway or a necroptotic signaling pathway. The composition of this protein complex may depend on several factors including nature of the signal, cell type and more.
Identifier: GO:0097343
Parent terms: is a protein-containing complex assembly
Child terms with annotated genes: ripoptosome assembly involved in necroptotic process (2)
Aspect: biological process
Evidence codes: IEA electronic annotation

Genes annotated directly (1):
- RIPK1 (receptor interacting serine/threonine kinase 1): involved in, IEA

Further genes annotated to more specific terms (1):
- RIPK3 (receptor interacting serine/threonine kinase 3)
